Organism: Homo sapiens
Source: TFLink, small- and large-scale evidence

Targets (4):
- CRY1 (cryptochrome circadian regulator 1)
- CRY2 (cryptochrome circadian regulator 2)
- PER1 (period circadian regulator 1)
- PER2 (period circadian regulator 2)

Transcription factor: NPAS2 (neuronal PAS domain protein 2)
